Phenotype: leading edge
Species: Drosophila melanogaster
Database: FlyBase phenotype annotations (phenotypic class, or the anatomical structure affected)

Genes whose perturbation gives this phenotype (1):
- cbt (cabut): cbt<EP2237E1> PMID:16198331
